ZNF718 (zinc finger protein 718)
Homo sapiens, ChEA3 tissue library, endocrine glands

Content: genes co-expressed with the factor in samples of this tissue

Co-expressed genes (300):
SCIMP, RP11-96C23.11, IQCC, AMD1P4, TRIM72, SLX1B, SDHAF4, SLC25A51, CCDC197, LIMD1, BCL11A, RP11-252A24.2, OAZ3, RPL7P23, PRRT3, L3MBTL2, SLX1A, RP11-291L22.9, BCDIN3D, KLHL35, BRI3BP, TRAJ54, QPCTL, SMCP, NR1I3,
IQCF4P, OR6M3P, RP11-440I14.4, SULT1A3, ZNF529, ZNF268, PTH2, HEMGN, RP11-513O17.1, AC003958.1, KRT41P, LRRIQ1, PRAMEF31P, OR5AK2, ZFP30, BCORP1, SLC25A51P1, SPN, OR5AH1P, IDO2, FGFR3P5, VN1R33P, ATP8A2P1, AC005042.3, CYP4A26P,
RAB40B, OR5AC4P, AKAP4, BAHD1, OR7E101P, SAA2, SLC25A18, GSTO2, NOS2P4, AC010086.1, OR7E156P, DFFA, RP11-231I13.2, RNASE12, KLHL42, OR10G2, GCSHP5, TRAJ53, MTND1P10, DUXAP4, SLC25A24P2, ADSL, RP11-408E5.4, RP11-746M1.2, AAMDC,
CABP2, RP11-481L19.3, EPN1, LLNLF-176F2.1, ZFP90, RP11-928F19.3, RPSAP65, KRT77, ATXN3L, SLC9A4, LRRC37BP1, CTD-2302A16.2, RP11-672F9.1, SLC35E2A, IPO5P1, CTD-2575K13.6, RGS9, ZNF971P, CTD-2561J22.1, POTEA, RP11-126O22.1, RP11-344N17.12, CETN1, AC021021.1, ATP6V0CP3,
STX2, RBMY1A1, RP11-430H12.2, RP11-478C6.1, HNRNPA1P42, RP11-366M4.15, RP11-568K15.1, AC002075.4, MYOD1, VN1R64P, RP11-98F19.1, RP11-34P13.16, RP11-807E13.2, YBX1P6, RP11-265D19.6, RAC1P9, RP11-131M6.1, GS1-600G8.4, LY6L, RP11-52B19.10, RP11-645C24.4, SLC50A1, RD3, NUDT7, ACTRT2,
RP11-307F22.2, DDX55, CSNK1G1, RP11-96A1.4, RP11-297L17.6, RNF186, RP11-368M16.7, RP11-986G18.3, ADAM5, LIPC, FAM184B, CD27, TRIM56, OR5H8, SLC6A11, ERMN, RP13-210D15.9, GU182352.1, ERCC4, RP11-481L19.2, FGF7P2, FRG2KP, HAS2, HMGB4, TPTEP1,
MTBP, PPP1R2P2, PFN1P10, FBXO4, SLAMF6P1, GRIFIN, GIMD1, NCOR1P3, ING5, RP11-395A23.1, TTC4P1, NOS2P2, CTB-161M19.2, RP11-96L14.8, ZNF705CP, GTF2IP13, AC008984.6, CTC-312O10.2, RP11-226E21.4, AP005242.1, RP11-451G4.2, CASP8AP2, ZUP1, TMEM202, CELP,
RP11-157L3.6, EBPL, SRGAP3, PRIM2, RAD52, RP11-474N8.9, SPATA31D4, ENPP7P3, RP11-613H2.1, RNASE11, OR6F1, PPP1R2P5, MPV17L, IL21, MBL3P, TEX12, EFR3B, RETNLB, RBMY2BP, CEACAM20, RBM48, C1orf105, KRT1, RP11-402G3.3, ANKRD1,
RP11-402G3.5, DNAJB8, SLC25A26, RP5-905H7.10, RP11-104H15.12, TMEM11, RP11-249L12.1, DEFB109A, CIAO3, AQP6, CCDC179, CFAP299, FBXO43, FAM90A26, IQCF5, RP11-322N21.2, DISP3, AL450992.6, SLITRK2, RP11-320N7.1, AC096579.13, PPP1R2B, RBMY2FP, MRPL35P3, CXorf51B,
CTD-2134P3.2, SPECC1L-ADORA2A, ADAM7, CLLU1, NBPF5P, UGT2B17, SLC25A24P1, RP11-23J9.6, ANKRD62P1, MCHR2, PARP4P3, MITD1, OFD1P6Y, H3-4, BP-2171C21.2, FAM236A, DEFB109B, BMS1P21, PPP1R2P1, RNY4P13, TP53TG3, RP11-506K19.1, AC103563.4, AC007228.8, CTD-2547E10.6,
CLDN34, RP5-937E21.8, EMP2, TUBA3C, BMS1P7, RP11-343C2.7, RP11-84A14.6, RP11-794P6.2, RP1-172N19.1, MED28P7, GPR65, RP11-303G3.6, RCL1, PGBD4P3, RP11-369J21.13, C16orf82, RP11-382B18.5, DEFB109D, XX-FW81066F1.2, DDN, RP11-403I13.4, CDR1, FRG2DP, CTD-2313N18.7, HSFY2,
PRB3, ZNF705EP, HMGN2P38, PIGBOS1, TRBV27, CALML3, CTB-56J15.1, OR10R3P, ZNF705A, ACOT6, IQANK1, TRGV2, TSSK1B, XXBAC-BPG32J3.20, CTD-2285G11.1, RP4-710L4.2, IFITM4P, SAA2-SAA4, RP11-91K8.4, RP11-495P10.10, GKN3P, RP3-465N24.5, AC087499.9, BMS1P3, SPATA21
